# Psora-4

Organism: Homo sapiens
Source: DSigDB
Evidence: ChEMBL activity

Targets (6):
- CYP2C9 (cytochrome P450 family 2 subfamily C member 9): Potency 100.0 nM; AC50 100.0 nM
- CYP1A2 (cytochrome P450 family 1 subfamily A member 2): AC50 501.19 nM
- CYP2D6 (cytochrome P450 family 2 subfamily D member 6 (gene/pseudogene)): AC50 50.12 nM; Potency 50.1 nM
- TSHR (thyroid stimulating hormone receptor): Potency 25118.9 nM
- CYP3A4 (cytochrome P450 family 3 subfamily A member 4): AC50 398.11 nM; Potency 398.1 nM
- CYP2C19 (cytochrome P450 family 2 subfamily C member 19): AC50 63.1 nM; Potency 63.1 nM
